Cell type: Pan-macrophage, Skin
Species: Mus musculus
Database: CellMarker 2.0
Papers: Two distinct interstitial macrophage populations coexist across tissues in specific subtissular niches. Science (New York, N.Y.) 2019 (PMID 30872492)
Tissue: Skin
Condition: normal

Marker genes (1):
- Cd68 (CD68 antigen): experiment (PMID 30872492)
